Organism: Homo sapiens
Source: Harmonizome dataset TISSUES Experimental Tissue Protein Expression Evidence Scores
Set type: tissue
Association: protein-tissue associations by integrating evidence from experimental studies
Measurement: association by data aggregation

Genes (60):
- ALDOC (aldolase, fructose-bisphosphate C)
- RPS11 (ribosomal protein S11)
- RPS13 (ribosomal protein S13)
- EEF2 (eukaryotic translation elongation factor 2)
- RETSAT (retinol saturase)
- RPL41 (ribosomal protein L41)
- CLU (clusterin)
- NME7 (NME/NM23 family member 7)
- NUP210L (nucleoporin 210 like)
- RPLP1 (ribosomal protein lateral stalk subunit P1)
- GFAP (glial fibrillary acidic protein)
- CHGB (chromogranin B)
- RPL27A (ribosomal protein L27a)
- SNAP25 (synaptosome associated protein 25)
- RPS16 (ribosomal protein S16)
- RPS15 (ribosomal protein S15)
- TPT1 (tumor protein, translationally-controlled 1)
- CNP (2',3'-cyclic nucleotide 3' phosphodiesterase)
- RPL27 (ribosomal protein L27)
- USP48 (ubiquitin specific peptidase 48)
- TTR (transthyretin)
- HSPA8 (heat shock protein family A (Hsp70) member 8)
- RPS27A (ribosomal protein S27a)
- STXBP1 (syntaxin binding protein 1)
- ZIC1 (Zic family zinc finger 1)
- TMSB4XP8 (TMSB4X pseudogene 8)
- ZBTB18 (zinc finger and BTB domain containing 18)
- EIF4A2 (eukaryotic translation initiation factor 4A2)
- RPS18 (ribosomal protein S18)
- COXFA4 (cytochrome c oxidase associated subunit FA4)
- RPL30 (ribosomal protein L30)
- PEBP1 (phosphatidylethanolamine binding protein 1)
- SNX32 (sorting nexin 32)
- COX6A1 (cytochrome c oxidase subunit 6A1)
- TMSB4X (thymosin beta 4 X-linked)
- RPS29 (ribosomal protein S29)
- RPS28 (ribosomal protein S28)
- RPS23 (ribosomal protein S23)
- RPS24 (ribosomal protein S24)
- RPL37A (ribosomal protein L37a)
- YWHAE (tyrosine 3-monooxygenase/tryptophan 5-monooxygenase activation protein epsilon)
- TUBA1A (tubulin alpha 1a)
- BEX3 (brain expressed X-linked 3)
- CALM1 (calmodulin 1)
- MBP (myelin basic protein)
- RPL8 (ribosomal protein L8)
- RPL32 (ribosomal protein L32)
- RPL34 (ribosomal protein L34)
- RPL39 (ribosomal protein L39)
- PLP1 (proteolipid protein 1)
- DPYSL2 (dihydropyrimidinase like 2)
- RPL37 (ribosomal protein L37)
- CCNI (cyclin I)
- UBC (ubiquitin C)
- UBB (ubiquitin B)
- ATP5F1A (ATP synthase F1 subunit alpha)
- RACK1 (receptor for activated C kinase 1)
- ITM2B (integral membrane protein 2B)
- RPL9 (ribosomal protein L9)
- CALM2 (calmodulin 2)

Gene set: fibre tract
A bundle of nerve fibers (axons) having a common origin, termination, and function. (BRENDA Tissue and Enzyme Source Ontology, BTO_0002191)
